Organism: Mus musculus
Source: Alliance of Genome Resources disease annotations
Evidence codes: IEA electronic annotation

Associated genes (1):
- Acvr2b (activin receptor IIB): implicated via orthology, IEA based on ACVR2B (Hsa)

Disease: visceral heterotaxy 4
A visceral heterotaxy that is has material basis in heterozygous mutation in the ACVR2B gene on chromosome 3p22.
Identifier: DOID:0051019
Synonyms: HTX4; Visceral Heterotaxy 4, Autosomal
Parent terms: is a visceral heterotaxy
